Gene set: Peripheral Demyelinating Neuropathy
Species: Homo sapiens
Database: Harmonizome dataset DisGeNET Gene-Disease Associations
Link: https://www.disgenet.org/browser/0/1/0/C0270922
Set type: disease
Association: gene-disease associations curated from genetic association studies
Measurement: genetic association by data aggregation from genome-wide association and other genetic association studies

Genes (91):
- PLP1 (proteolipid protein 1)
- RFC1 (replication factor C subunit 1)
- LITAF (lipopolysaccharide induced TNF factor)
- TTR (transthyretin)
- MPZL1 (myelin protein zero like 1)
- BAG3 (BAG cochaperone 3)
- EGR2 (early growth response 2)
- POLG (DNA polymerase gamma, catalytic subunit)
- RNF168 (ring finger protein 168)
- SAMHD1 (SAM and HD domain containing deoxynucleoside triphosphate triphosphohydrolase 1)
- MECP2 (methyl-CpG binding protein 2)
- FGD4 (FYVE, RhoGEF and PH domain containing 4)
- MTMR2 (myotubularin related protein 2)
- NDRG1 (N-myc downstream regulated 1)
- MT-ND3 (mitochondrially encoded NADH dehydrogenase 3)
- RNMT (RNA guanine-7 methyltransferase)
- RRM2B (ribonucleotide reductase regulatory TP53 inducible subunit M2B)
- EZR (ezrin)
- MYOM2 (myomesin 2)
- SURF1 (SURF1 cytochrome c oxidase assembly factor)
- ADAR (adenosine deaminase RNA specific)
- IFIH1 (interferon induced with helicase C domain 1)
- SOX10 (SRY-box transcription factor 10)
- MT-ATP6 (mitochondrially encoded ATP synthase 6)
- FIG4 (FIG4 phosphoinositide 5-phosphatase)
- MPZ (myelin protein zero)
- HSPA4 (heat shock protein family A (Hsp70) member 4)
- PMP22 (peripheral myelin protein 22)
- MT-ND6 (mitochondrially encoded NADH dehydrogenase 6)
- NEFL (neurofilament light chain)
- EPGN (epithelial mitogen)
- PTGS2 (prostaglandin-endoperoxide synthase 2)
- PRX (periaxin)
- NRG1 (neuregulin 1)
- CNTNAP1 (contactin associated protein 1)
- ACO2 (aconitase 2)
- KRT20 (keratin 20)
- ERBB3 (erb-b2 receptor tyrosine kinase 3)
- PDXP (pyridoxal phosphatase)
- ERBB2 (erb-b2 receptor tyrosine kinase 2)
- IDH2 (isocitrate dehydrogenase (NADP(+)) 2)
- NFASC (neurofascin)
- MAG (myelin associated glycoprotein)
- PLLP (plasmolipin)
- IDH1 (isocitrate dehydrogenase (NADP(+)) 1)
- ZFYVE26 (zinc finger FYVE-type containing 26)
- ERCC4 (ERCC excision repair 4, endonuclease catalytic subunit)
- SACS (sacsin molecular chaperone)
- SCARB2 (scavenger receptor class B member 2)
- MT-ND1 (mitochondrially encoded NADH dehydrogenase 1)
- GDAP1 (ganglioside induced differentiation associated protein 1)
- IFNG (interferon gamma)
- AFG3L2 (AFG3 like matrix AAA peptidase subunit 2)
- PRNP (prion protein (Kanno blood group))
- MT-ND2 (mitochondrially encoded NADH dehydrogenase 2)
- CD59 (CD59 molecule (CD59 blood group))
- SH3TC2 (SH3 domain and tetratricopeptide repeats 2)
- CTDP1 (CTD phosphatase 1)
- PRKCB (protein kinase C beta)
- PRRT2 (proline rich transmembrane protein 2)
- TYMP (thymidine phosphorylase)
- SMN1 (survival of motor neuron 1, telomeric)
- RNASEH2A (ribonuclease H2 subunit A)
- MS4A1 (membrane spanning 4-domains A1)
- RNASEH2C (ribonuclease H2 subunit C)
- CXCL13 (C-X-C motif chemokine ligand 13)
- PTHLH (parathyroid hormone like hormone)
- RNASEH2B (ribonuclease H2 subunit B)
- MT-ND5 (mitochondrially encoded NADH dehydrogenase 5)
- CXCL10 (C-X-C motif chemokine ligand 10)
- SMN2 (survival of motor neuron 2, centromeric)
- SPTBN4 (spectrin beta, non-erythrocytic 4)
- PXMP2 (peroxisomal membrane protein 2)
- PRDX5 (peroxiredoxin 5)
- FBLN5 (fibulin 5)
- ARSA (arylsulfatase A)
- POLR2F (RNA polymerase II, I and III subunit F)
- ERCC5 (ERCC excision repair 5, endonuclease)
- DNAJC3 (DnaJ heat shock protein family (Hsp40) member C3)
- ERCC3 (ERCC excision repair 3, TFIIH core complex helicase subunit)
- EGFR (epidermal growth factor receptor)
- HARS1 (histidyl-tRNA synthetase 1)
- ERCC2 (ERCC excision repair 2, TFIIH core complex helicase subunit)
- ABHD12 (abhydrolase domain containing 12, lysophospholipase)
- MT-ND4 (mitochondrially encoded NADH dehydrogenase 4)
- TREX1 (three prime repair exonuclease 1)
- SBF2 (SET binding factor 2)
- GJB1 (gap junction protein beta 1)
- DMD (dystrophin)
- PRKCA (protein kinase C alpha)
- DSP (desmoplakin)
